# regulation of Rho protein signal transduction

Organism: Canis lupus familiaris
Source: Gene Ontology annotations
Aspect: biological process
Evidence codes: IBA biological aspect of ancestor; IEA electronic annotation

Any process that modulates the frequency, rate or extent of Rho protein signal transduction.

Genes annotated directly: involved in, IEA (17):
A0A8I3P9Q8, AKAP13, ARHGAP20, ARHGDIA, ARHGDIB, CDC42SE2, EPS8, EPS8L1, EPS8L2, KANK1, KANK2, KANK3, LOC119864445, MYO9B, OPHN1, PKP4, TAGAP

Genes annotated directly: involved in, IBA (6):
BCR, DOCK10, DOCK11, DOCK7, DOCK8, DOCK9

Genes annotated directly: involved in, IBA; IEA (6):
ARHGEF2, ARHGEF28, DLC1, EPS8L3, STARD13, STARD8

Further genes annotated to more specific terms (46):
KCTD10, F2RL1, FERMT2, APOE, ARHGAP30, ARHGEF15, ABRA, FLCN, F2RL2, TNFAIP1, ITSN2, CCDC125, GPR4, MYOC, GPR20, ARHGEF3, GPR55, MCF2L, RIT2, GPR174, SCAI, ARHGEF16, PLXNB1, P2RY8, APOA1,
LPAR4, CCR7, P2RY10, LPAR6, F2RL3, LOC119865171, A0A8I3PJH7, GPR18, NET1, GPR35, F2R, TAX1BP3, GPR17, RASIP1, ARHGEF5, KCTD13, RTN4R, LOC119867035, ABCA1, ABL1, HEG1

Identifier: GO:0035023
Parent terms: is a regulation of small GTPase mediated signal transduction
Regulates: regulates Rho protein signal transduction
Child terms with annotated genes: regulation of Cdc42 protein signal transduction (8); negative regulation of Rho protein signal transduction (11); positive regulation of Rho protein signal transduction (29)
